Organism: Homo sapiens
Source: ChEA3 tissue library, retina
Content: genes co-expressed with the factor in samples of this tissue

Co-expressed genes (300):
PLA2G4D, RP5-1000K24.2, IKZF3, SHISAL2A, UGT1A1, ITK, AL596220.1, ASB4, FFAR4, BTNL9, AL354828.1, PCDHB1, PPP5D1P, TMEM78, KLK2, ANKS4B, RHOH, IL12RB1, MYCBPAP, MS4A10, TMEM213, PLA2G7, AGBL1, MACC1, AC073065.3,
FAM221A, ZC3H12D, ATP5MGL, CD226, LHFPL5, RP11-15G8.1, CCL5, TAC4, KRT26, MGAT4C, ANKLE1, TMPRSS13, SLC14A2, RPL3L, MROH7, LST1, NOS1, TARM1, CYLC2, CEACAM22P, USP17L11, LRRC74B, AC156455.2, STRC, RP11-307A17.2,
GDPGP1, FFAR2, SLC19A3, FAM180B, AC079753.4, PPIAL4G, KIR3DX1, TPH2, ANKRD20A3P, CORIN, RP11-402K9.1, MTCO3P17, FBXO24, NLRP11, SYCP1, ACSM5P1, C10orf53, RP11-58E21.1, ATP10B, ATAD3C, NECTIN4-AS1, TMPRSS11BNL, IL36B, VWA3B, KLHL6,
RNF125, GPX6, CFAP251, RP11-368M16.3, CD180, POTEC, GOLGA2P11, TMC2, ACSM2B, IDO2, LPAL2, SUCLG2P4, RP11-169D4.4, SLC11A1, MUCL3, DNASE1L3, IQCF1, IGFL2, ITIH6, CCDC162P, C5AR2, HYKK, KLRK1, CHST12, ADAM29,
OR1C1, CCT6B, DUX4, EFCAB11, USHBP1, SLC38A6, OR7E94P, FAM153B, CATSPERB, TMEM236, LRRC77P, SPC25, RGS13, CTC-281F24.3, OR7A5, RP11-104C4.6, FAM153CP, OR11A1, LINC02898, FAM169BP, OTOA, FAM120C, EYA3, COL6A5, MEFV,
KIAA2012, CYP4F3, SLC35E3, ELAPOR1, SPATA17, HTR3B, MOGAT3, ABO, RP11-74M13.4, ARL11, HERC2P5, MS4A2, RP11-9J18.1, GNRHR2, AC004980.9, C4orf36, KCTD19, SHOX, GOLGA6L7, TCAF2, ZNF556, RP11-159F24.2, SKINT1L, RP11-286N22.8, SPINK9,
NXNL2, HERC2P8, SCIMP, MX2, C2orf81, CCL22, MARK2P4, TECRL, DNAH12, FCN1, GLIPR1L2, HSP90AB7P, AL356289.1, RP11-153M7.3, GTSF1, RP11-229P13.2, CCNYL2, TPTE2, OPRM1, MCM9, PLIN5, TOGARAM2, ANKEF1, CPN2, LAIR1,
KCNMB1, UGT2B15, TSLIG3C, PKHD1L1, LCN15, DNAH3, MTND6P14, ALG11, GALR1, PRRG3, PRND, CDH26, ANXA13, NAALADL2, ACKR2, WHAMMP2, ANKRD20A19P, RP3-454G6.2, FAM124B, NLRP8, EPPIN, REXO1L1P, GYG2P1, AL049794.1, RP3-499B10.3,
UGT2A1, SLC9A4, CD1A, APELA, ST13P12, RP11-421K23.1, ACSM2A, RP11-551L14.4, RP11-157L3.11, CCR4, MC2R, IQCF3, CTD-2521M24.4, MRPS17P1, KLF8, CFAP54, ZNF630, SCRG1, COL28A1, CCL16, PCDHA4, KCNJ15, GOLGA6L2, TRPV3, TDRD12,
ADH4, KCNJ5, GCNT3, TMEM116, APOB, SIGLEC10, SPATA2P1, TNFRSF9, CA5A, GRAMD4P3, BCL2L15, ANKRD30B, ZNF396, RP11-492D6.3, LPO, SHE, DIPK2B, C5AR1, RPL23AP82, CCDC122, C2orf92, ITGAL, BTBD19, TMEM105, ZBTB8B,
OLR1, KLHL33, FCGR2B, KIF6, CYP2B6, SH2D3A, AC005281.1, SIGLEC8, RP11-2I17.1, BST1, KCNJ6, ZNF19, CYB5R4, CHMP1B2P, TPM4P1, CTCFL, POU2AF1, OR4A14P, ZNF675, CAPS, TRPM8, HLA-F, DYNAP, HMGB1P17, AP002962.1,
MGAT4EP, IFIT2, RP11-693N9.2, NHSL2, AC009299.4, PRAM1, FPGT-TNNI3K, WFDC11, AL138479.3, VNN3P, FIRRM, AC016712.1, LRRD1, AL023806.1, SHC4, MARVELD3, CHIA, RP11-346I3.2, RBM22P2, TRAPPC3L, NIBAN3, CFAP74, MCPH1, CFAP69, ALPK1

Transcription factor: SCML4 (Scm polycomb group protein like 4)
